Disease: platelet-type bleeding disorder 18
Species: Homo sapiens
Database: Alliance of Genome Resources disease annotations
Description: A blood platelet disease characterized by autosomal recessive inheritance of mucocutaneous bleeding, prolonged and severe epistaxis, hematomas and bleeding after tooth extraction that has material basis in homozygous mutation in the RASGRP2 gene on chromosome 11q13.
Identifier: DOID:0111051
Synonyms: BDPLT18; bleeding disorder due to calcium- and DAG-regulated guanine exchange factor-1 deficiency; bleeding disorder due to CalDAG-GEFI deficiency; RASGRP2-related condition
Parent terms: is a autosomal recessive disease; is a blood platelet disease; is a Inherited Blood Coagulation Disease; is a Hemorrhage
Evidence codes: IAGP association of genotype and phenotype

Associated genes (1):
- RASGRP2 (RAS guanyl releasing protein 2): implicated, IAGP
